# PMC6138666-41398 2018 246 MOESM4 ESM.xlsx-Sheet1-Table S3 Nominally Significant ZBTB20 Targets From Association Analysis Of SAD Versus Healthy Controls Sorted By P-Value ZBTB20

Organism: Homo sapiens
Source: Enrichr library Rummagene transcription factors
Set type: gene sets mined from supplementary tables of open-access papers
Resource: https://rummagene.com/

Genes (31):
- ACVR2A (activin A receptor type 2A)
- ASTN2 (astrotactin 2)
- CABLES1 (Cdk5 and Abl enzyme substrate 1)
- CDH7 (cadherin 7)
- CRIM1 (cysteine rich transmembrane BMP regulator 1)
- DUSP4 (dual specificity phosphatase 4)
- ETV1 (ETS variant transcription factor 1)
- FAM13C (family with sequence similarity 13 member C)
- FRRS1 (ferric chelate reductase 1)
- H2AC25 (H2A clustered histone 25)
- HIVEP1 (HIVEP zinc finger 1)
- IKZF2 (IKAROS family zinc finger 2)
- ITPR1 (inositol 1,4,5-trisphosphate receptor type 1)
- ITSN1 (intersectin 1)
- KMT5C (lysine methyltransferase 5C)
- LINGO2 (leucine rich repeat and Ig domain containing 2)
- NRG3 (neuregulin 3)
- PTPRE (protein tyrosine phosphatase receptor type E)
- RASGRF1 (Ras protein specific guanine nucleotide releasing factor 1)
- RIMS1 (regulating synaptic membrane exocytosis 1)
- SAMD4A (sterile alpha motif domain containing 4A)
- SCHIP1 (schwannomin interacting protein 1)
- SLC4A4 (solute carrier family 4 member 4)
- SPATA13 (spermatogenesis associated 13)
- SYN3 (synapsin III)
- SYNE1 (spectrin repeat containing nuclear envelope protein 1)
- TENM3 (teneurin transmembrane protein 3)
- TLE4 (TLE family member 4, transcriptional corepressor)
- TSPAN18 (tetraspanin 18)
- ZDHHC17 (zDHHC palmitoyltransferase 17)
- ZFPM2 (zinc finger protein, FOG family member 2)

Study: PMC6138666
